Compound: domiphen bromide
Species: Homo sapiens
Database: DSigDB
Evidence: PubChem bioassay activity

Targets (8):
- TDP1 (tyrosyl-DNA phosphodiesterase 1): Potency 0.5309 uM; Potency 1.1886 uM
- GBA1 (glucosylceramidase beta 1): Potency 4.4668 uM
- CYP19A1 (cytochrome P450 family 19 subfamily A member 1): Potency 19.3312 uM; Potency 21.1317 uM
- ALDH1A1 (aldehyde dehydrogenase 1 family member A1): Potency 14.1254 uM
- ESR1 (estrogen receptor 1): Potency 12.5893 uM
- USP1 (ubiquitin specific peptidase 1): Potency 79.4328 uM
- AR (androgen receptor): Potency 29.8493 uM; Potency 48.5577 uM
- KCNH2 (potassium voltage-gated channel subfamily H member 2): Potency 5.0119 uM
